Organism: Canis lupus familiaris
Source: Gene Ontology annotations
Aspect: cellular component
Evidence codes: IBA biological aspect of ancestor; IEA electronic annotation; ISS sequence or structural similarity

Genes annotated directly (1):
- DYNLT3: part of, IBA; IEA; ISS

Genes annotated directly: part of, IBA; IEA (9):
A0A8I3NTK6, DYNC1H1, DYNC2I2, DYNLL1, DYNLL2, DYNLT1, DYNLT2B, DYNLT4, DYNLT5

Genes annotated directly: part of, IEA (6):
DYNC1I2, DYNLRB2, LOC119877744, NUDCD3, SNX4, TPR

Genes annotated directly: part of, IEA; IBA (7):
DYNC1LI2 DYNC1LI1 DYNC2LI1 A0A8I3PK56 DYNC2I1 DYNC1I1 A0A8I3PTW6

GO term: cytoplasmic dynein complex
Any dynein complex with a homodimeric dynein heavy chain core that catalyzes movement along a microtubule. Cytoplasmic dynein complexes participate in many cytoplasmic transport activities in eukaryotes, such as mRNA localization, intermediate filament transport, nuclear envelope breakdown, apoptosis, transport of centrosomal proteins, mitotic spindle assembly, virus transport, kinetochore functions, and movement of signaling and spindle checkpoint proteins. Some complexes participate in intraflagellar transport. Subunits associated with the dynein heavy chain mediate association between dynein heavy chain and cargoes, and may include light chains and light intermediate chains.
Identifier: GO:0005868
Parent terms: is a dynein complex
